Organism: Danio rerio
Source: Gene Ontology annotations
Aspect: biological process
Evidence codes: IBA biological aspect of ancestor; IMP mutant phenotype

Genes annotated directly (4):
- slc30a10 (solute carrier family 30 member 10): involved in, IBA
- slc30a1b (solute carrier family 30 member 1b): involved in, IBA
- slc30a1a (solute carrier family 30 member 1a): involved in, IBA
- abcb7 (ATP binding cassette subfamily B member 7): involved in, IMP PMID:27734548

GO term: detoxification of zinc ion
Any process that reduces or removes the toxicity of zinc ion. These include transport of zinc away from sensitive areas and to compartments or complexes whose purpose is sequestration of zinc ion.
Identifier: GO:0010312
Parent terms: is a detoxification of inorganic compound; part of stress response to zinc ion
